GO term: amino acid import
Species: Homo sapiens
Database: Gene Ontology annotations
Description: The directed movement of amino acids into a cell or organelle.
Identifier: GO:0043090
Synonyms: amino acid uptake
Parent terms: is a amino acid transport
Aspect: biological process
Evidence codes: IEA electronic annotation; IMP mutant phenotype; ISS sequence or structural similarity

Genes annotated directly (2):
- SLC38A1 (solute carrier family 38 member 1): involved in, ISS; IEA
- SLC38A2 (solute carrier family 38 member 2): involved in, ISS; IEA

Shown not to apply (1):
- SH3BP4 (SH3 domain binding protein 4): involved in, IMP PMID:22575674
